Organism: Mus musculus
Source: miEAA, NPInter precursor

microRNAs (3):
mmu-mir-23b mmu-mir-222 mmu-mir-23a

microRNA set: NONMMUG004128
